Organism: Homo sapiens
Source: Human Phenotype Ontology gene annotations

Genes with this phenotype in their diseases (11):
- SHOX (SHOX homeobox): Léri-Weill dyschondrosteosis (ORPHA:240, very frequent); Leri-Weill dyschondrosteosis (OMIM:127300)
- FLNA (filamin A): Frontometaphyseal dysplasia (ORPHA:1826, frequent)
- LMNA (lamin A/C): Hutchinson-Gilford progeria syndrome (ORPHA:740, occasional)
- LTBP3 (latent transforming growth factor beta binding protein 3): geleophysic dysplasia 3 (OMIM:617809, 2/3)
- GNPTAB (N-acetylglucosamine-1-phosphate transferase subunits alpha and beta): Mucolipidosis type II (ORPHA:576, occasional)
- ZMPSTE24 (zinc metallopeptidase STE24): Hutchinson-Gilford progeria syndrome (ORPHA:740, occasional)
- MAP3K7 (mitogen-activated protein kinase kinase kinase 7): Frontometaphyseal dysplasia (ORPHA:1826, frequent)
- TRAPPC2 (trafficking protein particle complex subunit 2): Spondyloepiphyseal dysplasia tarda (ORPHA:93284, occasional)
- SALL4 (spalt like transcription factor 4): IVIC syndrome (OMIM:147750)
- GDAP1 (ganglioside induced differentiation associated protein 1): Charcot-Marie-Tooth disease type 4A (ORPHA:99948, frequent)
- OPA3 (outer mitochondrial membrane lipid metabolism regulator OPA3): Autosomal dominant optic atrophy and cataract (ORPHA:67036, occasional)

Further genes annotated to more specific terms (5):
COL13A1, COLQ, GNE, LAMB2, PIEZO2

Phenotype: Limited wrist movement
An abnormal limitation of the mobility of the wrist.
Identifier: HP:0006248
Synonyms: Limited movement of the wrist
Parent terms: is a Limitation of joint mobility; is a Abnormal wrist physiology
Child terms with annotated genes: Limited wrist extension (5)
